# Intestine_Su03_28genes

Organism: Homo sapiens
Source: GeneSigDB
Tissue: Intestine
Study organism: Human
Platform: Custom cDNA Array
Source paper: PMID 12873975, Table2b1

Table 2b. Summary of genes underexpressed in ESCC

Genes (15):
- CSTB (cystatin B)
- ECM1 (extracellular matrix protein 1)
- DUSP5 (dual specificity phosphatase 5)
- HPGD (15-hydroxyprostaglandin dehydrogenase)
- EGR1 (early growth response 1)
- HEMGN (hemogen)
- SPRR1A (small proline rich protein 1A)
- FOSL1 (FOS like 1, AP-1 transcription factor subunit)
- SLURP1 (secreted LY6/PLAUR domain containing 1)
- TGM3 (transglutaminase 3)
- KLK13 (kallikrein related peptidase 13)
- CRCT1 (cysteine rich C-terminal 1)
- UPK1A (uroplakin 1A)
- SPINK5 (serine peptidase inhibitor Kazal type 5)
- S100A9 (S100 calcium binding protein A9)
